microRNA: cfa-let-7d
Species: Canis lupus familiaris
Database: miRDB v6.0
Method: targets predicted by MirTarget, scored from 50 to 100; a score above 80 is most likely real

Predicted targets, score 80 to 90 (3):
- AGMO (alkylglycerol monooxygenase)
- HNRNPA3 (heterogeneous nuclear ribonucleoprotein A3)
- FAP (fibroblast activation protein alpha)

Transcript models since retired from RefSeq, score 80 or more (7):
XM_005615681, XM_005628579, XM_005640351, XM_014110846, XM_014122673, XM_014122674, XM_014122675
